Organism: Homo sapiens
Source: Gene Ontology annotations
Aspect: molecular function
Evidence codes: IBA biological aspect of ancestor; ISS sequence or structural similarity

Genes annotated directly (2):
- GNAT1 (G protein subunit alpha transducin 1): enables, ISS
- NDUFAB1 (NADH:ubiquinone oxidoreductase subunit AB1): enables, IBA

GO term: acyl binding
Binding to an acyl group, any group formally derived by removal of the hydroxyl group from the acid function of a carboxylic acid.
Identifier: GO:0000035
Parent terms: is a small molecule binding
